# TG(20:1(11Z)/20:2n6/20:4(8Z,11Z,14Z,17Z))

Organism: Homo sapiens
Source: Harmonizome dataset HMDB Metabolites of Enzymes
Set type: metabolite
Association: protein-metabolite associations by manual literature curation
Measurement: association by literature curation

Genes (34):
APOA1, APOA4, APOA5, APOB, APOC3, APOE, CD36, CEL, CES1, CETP, CPT1A, CPT1B, CPT2, DGAT1, DGAT2, LIPA, LIPC, LIPE, LIPF, LIPG, LPL, MGLL, MOGAT1, MOGAT2, MOGAT3,
MTTP, P4HB, PLB1, PNLIP, PNLIPRP1, PNLIPRP2, PNPLA3, PNPLA4, SLC27A1

Link: http://www.hmdb.ca/metabolites/HMDB50637
